Organism: Homo sapiens
Source: Harmonizome dataset Pathway Commons Protein-Protein Interactions
Set type: interacting protein
Association: protein-protein associations from low-throughput or high-throughput protein-protein interaction data
Measurement: association by data aggregation

Genes (1701):
DDB2, PCID2, SLC3A2, ESD, RFX5, ATP5F1B, PTPN11, APOE, SEC22B, RFC1, PECR, DDX6, USP39, ARFGEF2, PLCD3, PDCD6IP, ITGAV, KRT1, PTBP3, THOC1, SMC1A, PRKCI, ORC2, CALD1, TUBGCP2,
VAPA, INTS6, RIOK1, CLIC5, G6PD, SHOC2, UFL1, PNP, PSMD9, SEC61B, ZC2HC1A, ARGLU1, PSMC2, PRDX3, TOP2A, CUL1, RPL30, PYCR3, FARSB, EIF3E, NSF, RBM39, GTPBP10, PRDX6, MICU2,
HSPA5, UBA5, SRSF4, SNX2, EPRS1, ASCC3, S100A8, RAC1, NUP210, CLINT1, NOP53, MCM4, SYMPK, TPM2, MARK2, EIF4H, OPA1, HS2ST1, SCAF8, SLC25A6, H3-3A, INTS1, SNRPF, PSMA2, CHEK1,
MPO, MALT1, PPFIA1, ARL2, KIFBP, RPL22, MCM6, UPF1, EED, CAPNS1, DOCK8, CSK, HSPA6, PPP1CC, PRCC, CHD1L, EIF3M, MEMO1, CBL, NDUFV2, ACTB, FGFBP1, RFC3, ABCF1, GTF3C2,
TOMM34, SKIL, ASCC2, MED16, RNMT, PUS7, KRT5, DNM2, STK24, DDX3Y, LMNB1, PCF11, IFI16, CCAR1, LSM6, CAPRIN1, CNOT1, EEF1A1, DDX54, GART, UMPS, AFDN, NDUFS1, DKC1, SLIRP,
LUC7L, ACACA, IGHG1, ARF1, SEC24B, RPL17, DAB2, SMN2, TRMT6, ILF3, DNAJC9, HK2, HNRNPH3, ATP5F1A, LSM2, CHD8, PPIL4, GEMIN6, API5, NDUFA2, SLC2A1, CCT2, H1-5, PUM2, SMARCC1,
EPPK1, EIF4A2, HNRNPM, NOLC1, GTPBP1, HNRNPC, CPSF4, YBX1, HBG2, ABT1, AP2S1, TBL2, RFC2, ZNF638, HARS1, EML4, PAFAH1B3, ACAT1, XPO5, QARS, HSPD1, RACK1, SRSF5, RPL11, ACOT9,
VDAC2, HSPA12A, SRRM1, VPS28, BID, AURKB, NOC4L, RFX1, PKN2, SEC24C, RPS4Y1, NXF1, TBC1D15, AARS1, MRPL16, CLNS1A, APEX1, ACTR1A, NCAPG, ITSN2, PPP2CA, TANC2, ADNP, SRP72, AP2B1,
GRWD1, LYZ, ALDH18A1, SRSF1, RPS15A, RPL23, COPG1, COPS3, PEG10, COMT, HBE1, HNRNPA0, ETF1, MAP2K7, ZFR, BUB3, EEF1B2, YWHAB, SSRP1, XRN2, PSMA3, SARS1, GUF1, HSD17B10, SNRNP200,
CDC20, EPB41, ESRP2, GANAB, RPS26, VIM, RSU1, TAF9, RNF130, COPB2, IGF2BP3, BABAM1, ZCCHC3, EXOSC6, ECT2, MRPL13, TRIM29, FERMT1, KPNB1, RPS14, LEMD3, ADD1, SUMO1, CDC16, ACTN4,
KDM1A, SRRM2, NR2C2, EXOSC4, DDX39B, SNRPD3, PSTPIP2, SNRNP70, ACLY, TUBA4A, ZNF326, CTNNA1, DDX5, TTC9C, ZC3H11A, SNRPB2, POLRMT, RCOR1, OXSR1, YWHAH, IDI1, EHMT1, SMAD3, RPS6KB2, DIDO1,
S100A7, MRPL15, LAS1L, PSMG1, VPS51, NOP58, TBL1XR1, UBE2S, FCF1, U2AF1, HMGB3, HUWE1, RTRAF, GNL2, ARHGEF1, PNPLA6, STMN1, TLN1, STAT3, NELFE, MACROD1, SRSF7, PARP1, CCDC124, ERI1,
TLN2, SEPTIN11, DDX56, TCERG1, FUBP3, KRT2, KIF21A, ERAL1, MED4, PKM, PNKP, PGK1, MRPS28, PRPF19, SEPTIN2, SEC31A, KRT8, MARCKSL1, IMP3, SNRPA1, DECR1, LSG1, TUBG1, DNAH1, RBM27,
DHX15, DOCK2, U2AF2, NELFA, RPL32, CAPN1, MTA2, DCTN2, ZFP91, RAD21, HSD17B4, MRPS35, SF3A3, NUP214, TIAL1, UBE2Q1, PRRC2A, PSMB1, FKBP4, G3BP1, NSUN4, DCTN1, BLVRB, CAP1, NF1,
GSPT1, EHD4, LMO7, MRPL41, DGKA, EPS8L2, LARP1, PSMC6, WDR33, KRT18, APRT, TRMT112, TAOK1, GOLGA7, EIF3C, RPL6, PARP4, DDX27, CLASP1, MAGEE2, YWHAE, CDC27, RAE1, MACF1, FCHO2,
HDAC1, NAA15, PRPF6, CPNE1, RANBP1, MAGT1, NR2F6, FMR1, TSN, CTTN, UPF2, RPS13, CAPZB, TYMS, AGFG1, MSH6, PRMT2, KIF27, CSE1L, MARS1, CAVIN3, ALDOA, EEF1D, P4HB, SRPRA,
AP3B1, SMAD4, FSCN1, HNRNPL, SND1, FASN, SMCHD1, RPS27, CRKL, SAR1B, EEF2, GSDME, XRCC1, RPUSD2, GNAI3, PUM1, ARHGEF2, TXN, FIP1L1, PHF5A, RIF1, CDC42, XPO6, INTS13, HMGB2,
MATR3, PCNA, HSPB1, PPIL1, MRTO4, PSMB2, VPS35, HNRNPU, DHX30, NMT1, PABPC1, WIZ, POLR2I, NUSAP1, MRPS17, HIP1R, SNUPN, AK2, COPS5, RPA1, FBL, HBS1L, RPS3, BTAF1, DNMT1,
EXOC1, EIF2B4, TNPO1, MARCKS, TSLIG3C, RECQL, NARS1, DDX19B, EPB41L2, TTK, GATAD2A, ITPK1, MTDH, SFI1, TOE1, BUD23, ST13, BRD4, RPA2, RPL4, SRP68, RAN, ENAH, EIF3F, DVL2,
RBBP4, PSME3, SEC31B, MORF4L2, ASF1A, PPIA, SEC23B, NOC2L, POLD1, PRRC2C, PFN1, SGPL1, SHROOM3, DDX50, NAT10, CLTB, ATP5PB, MFN2, RAD50, PRP4K, PPT1, METTL1, OLA1, SRP9, TALDO1,
PTCD1, ACTL6A, SAR1A, RPS11, FLOT1, EIF3H, HNRNPA1, PRPF31, KRT31, DDRGK1, DDX19A, LGALS1, IST1, RPP30, MED12L, RBM14, BRIX1, GNA14, SMARCD1, SMC4, RPS19BP1, EEF1G, ELP1, NACC1, CPSF1,
RNASEH1, MRPL48, POLDIP3, POLR2E, PWP1, RPS4X, LYAR, CMYA5, CNOT3, UBL4A, RRS1, RBM19, FANCI, MAPK1, DTYMK, FXR1, MCM2, NIBAN2, CMAS, SF3B5, ZYX, GSTK1, IMMT, CELF2, SNRPA,
PABPC4, PTPN23, CNBP, ITGA4, NR2F2, LRRC59, HNRNPA2B1, ACOT13, DDB1, ME2, SNRPD2, BUD31, LUC7L3, HMGA1, PDHA1, KARS1, TNFAIP2, APOBEC3C, H1-10, VPS26A, LIMS1, PRKDC, HARS2, STAU1, DDX47,
HNRNPUL2, VCL, GTPBP4, POGZ, MTREX, RPS16, AFG2A, RPL12, CHMP4B, MYO15B, NUP93, RAB10, ANAPC7, SF3A2, TRMT1L, FAR1, NUDC, NUCLEOLIN, RBM3, FEN1, NELFCD, ANKRD17, PDIA6, RAP1B, NTPCR,
CHCHD3, DNAJC13, UBE2NL, DDX17, RPS7, HADHA, DIAPH3, CAVIN1, MRM1, COASY, SPTAN1, XRCC6, THBS1, USO1, SNX3, USP48, NOP56, SART3, SUPT16H, NPM1, PRMT1, TWF1, RPL7, HBG1, AP2A1,
SMARCC2, CTCF, TARS1, GTF2E2, C1QBP, HACD3, KIF11, NOB1, NDUFA5, STRBP, ACSM3, NME1, CWC15, RPSA, CBX3, ZNF787, GRB2, XPO1, NUP205, RACGAP1, CCNT1, CFL1, IGF2BP1, MYL4, MRPS15,
PPP2R1B, CAPZA1, XAB2, NOA1, CDKN2AIP, UHRF1, MRPS23, EEF1E1, PMVK, SRI, PSMD2, POP4, FARP1, ARPC3, YBX3, ABCE1, MDN1, FLNA, ETV6, KPNA1, KIF4A, ATXN1, BROX, DOCK1, GTF3C4,
GPS2, CCDC88C, RPL31, KCTD12, TECR, EHHADH, EPN1, NUP133, DEPDC7, YWHAQ, ZFYVE9, USP10, NUDT21, RPS23, VCAM1, TSLIG2, KANK2, EZH2, ATP5F1C, ATP5PO, SMAP2, TAF12, STX4, COL17A1, KANSL1,
NFIC, ATP5PD, STAB1, SHMT2, KHSRP, DIS3, SETX, ANXA7, DNAJA1, RPL29, TCP1, SDCBP, PDCD10, ERLIN2, SUB1, FLNB, RBM12, RNF32-DT, EIF2S2, AGBL1, AUH, DHX38, AFG2B, ARID1A, GEMIN4,
SNX12, ANAPC2, BZW1, UBL5, ANLN, AP2A2, TRAPPC3, RPL37, VTA1, EPB41L5, RBM10, RAMAC, SRM, DDX28, NOM1, RPL10, COPA, RPL18, MRPS34, AQR, RARS2, MVP, MRPS14, TSG101, RPL36A,
LSM1, ACP1, EDC4, SUPT5H, HTATSF1, PSMA6, LDHA, PLRG1, LRRC40, TUBGCP4, SEC23A, VASP, CHD4, ZRANB2, CORO1B, MRPL40, NAA38, NHP2, KLF5, TRIM25, PELP1, CSTF2, ALKBH5, COPB1, BRD7,
INTS3, HSP90AA1, MRPS27, CSNK1D, CCT6A, HNRNPLL, POLR3C, NDC80, AKAP8, PYCR2, SLC27A2, LENG9, RPS17, MLH1, SMURF2, NUF2, ASF1B, RAVER1, PSMD12, DDX1, EXOC7, ASPH, POLR1G, RPS18, PICALM,
TUBB6, PPP1CB, DECR2, UBR4, CAMK2G, MRPL18, RPLP0, TKT, LSM7, SMARCA2, HNRNPK, NUP188, VPS36, HIC2, EIF3A, TAF5L, ZW10, SEH1L, MYL12B, HSPG2, POLR2H, RPS20, RFC4, GTF3C3, ERH,
SF3B4, KMT2D, MLKL, ATP5F1D, ARRB1, MYO18A, MBNL1, BAG6, CIRBP, DBN1, MGME1, PIK3R4, SF1, MRPS11, SACK1G, DUS3L, SKI, INTS12, UBA52, EIF2S3, USP24, UBN1, PARN, PDF, TARS2,
MAP2K3, RPL8, TUBB3, FLOT2, USP15, HSP90B1, CCDC86, PDLIM7, STAG2, ACIN1, ATP6V1B2, AKR7A2, CDK12, ALYREF, GEMIN5, GSTP1, CWF19L1, EIF3I, RPL21, RPL13, HDLBP, SYK, UBE2L3, PYCR1, ARPC4,
TRMT61B, MPP1, STIP1, RPS28, RAB5C, FHOD1, SUZ12, GSTO1, WWP2, ASNS, RPL7A, ERCC1, EIF3D, TSLIG3B, SLTM, EXOSC5, EIF4B, NRG1, CDC23, LAMA5, EIF3L, H2BC11, APBB1, SRSF2, MBD3,
POLR2C, AHNAK, DHRS2, PSMA4, DDX41, TUFM, FAM120A, GTF3C5, SYNE1, NME2, DIAPH1, FN1, DOCK5, ITGB4, LARP4, CHD3, HSDL2, BRD8, PABPN1, NELFB, CD2AP, CSDE1, POLR3D, SREK1, HNF4A,
NSUN5, RPL26, TPR, GLUD1, RBM17, MTHFD1, AIFM1, WAPL, TMEM214, XRCC5, SMARCA5, MRPL43, PPID, PPP1R10, HNRNPR, GLRX3, KCNAB2, RPL18A, ESYT2, RPS21, TRAP1, RBBP7, RARS1, TRIM21, STON2,
COPE, PARVA, VPS33A, DDX3X, DAZAP1, TFAM, PRKCB, NCBP1, RBM7, ANXA2, TARDBP, PIK3R2, RUVBL1, EEFSEC, MICU1, RPL28, RBM26, CSNK2A1, IARS1, PSMA7, PLOD1, PLEC, KRT10, CDC73, SF3B1,
VAMP8, STAG1, CTNND1, CDC5L, PCM1, SMARCB1, RPS6KA4, LMNA, MRPS12, SCYL2, PBXIP1, PTBP1, PDAP1, RPS10, STOM, PLK1, THUMPD1, CLPB, MCM5, ATXN2L, TUBA3E, EPB41L1, ARFIP1, SIPA1, ZC3HAV1,
DDX55, SYNCRIP, YWHAZ, RPS2, PATZ1, HEATR1, ANAPC1, NARS2, COLGALT1, CARD10, SRP14, MACROH2A1, SDAD1, RPL38, EIF5, LIN7C, RPL26L1, SMARCA4, BMP2K, BMS1, SDHB, LARS1, EBNA1BP2, NDUFS2, LAD1,
PSMA1, RPL14, ACO2, DARS2, DHCR24, SAFB2, DIMT1, LRWD1, STAT5B, PSMC3, MTCH1, MIF, HLTF, CNOT10, POLR1C, BLM, POLD2, HBA2, ZC3H4, RPA3, RASAL3, CYCS, GDI2, LYPLA1, RIN1,
H2AC1, ZCCHC8, SORBS3, SQOR, ESYT1, PCNT, PHB1, NSUN2, LSM4, POLD3, HADHB, AP1B1, H2BC13, VDAC1, EWSR1, SERBP1, MPHOSPH10, PUS7L, PDLIM5, RNF2, SRSF9, HIRA, CCNB1, ORC3, RPL35,
TJP2, EIF2AK2, RPL10A, MRPS26, MSN, FERMT3, PPA1, UNC45A, MAP4K4, WDR5, HBZ, GPKOW, CDK2AP1, CACYBP, PPM1D, VPS33B, OGDH, CSTF1, SCAF11, YLPM1, MRPL12, NOP14, LIN28B, PFDN2, UBE2M,
SART1, FAF1, DHX16, ARF6, NIPSNAP1, CELF1, SUPT4H1, NCAPH, RAD18, METTL13, SFPQ, DNM1L, MED12, CAND1, NUP107, AKR1C1, SUPV3L1, RPS3A, RPS12, GOLGB1, NCOR2, DYNC1LI2, RPL27, CLIC1, SMARCE1,
NONO, SPATS2L, ADAMTSL4, SRSF3, EFTUD2, APBB1IP, GNAS, ERLIN1, TJP1, CLIC2, TSR1, RPL24, BUB1, CPT1A, KNL1, IK, CRYBG1, MRPS18B, TRA2B, FXR2, STXBP3, POLR3A, HEXIM1, IGF2R, H3-4,
PAXIP1, SRRT, YWHAG, MRPL19, ZBTB7C, YTHDC2, SRP54, EIF3K, DYNC1H1, SPTBN1, SNRNP40, THOC2, C19orf53, ACTR2, SDHA, RALY, SCRIB, TRIP13, POLR3E, ANKHD1, CSTF3, NCK2, IPO4, MAP1S, YTHDF3,
SNU13, NAPG, PURA, KIF2C, PAK4, RNF17, PATL1, RPS15, MORF4L1, RPL3, SLC25A3, ANXA11, ITCH, RPN1, YARS1, ANXA1, LRRC47, CSNK1A1, FASTKD2, DMAP1, BAZ1A, TK1, POLR2B, TMOD3, BCLAF1,
WDR36, NDUFA9, HNRNPUL1, PSMB3, SF3B3, TPM3, DLD, LRBA, U2SURP, ROCK2, TRMT2A, SSB, UTP23, UBAP2, NPLOC4, GVINP1, QKI, BOLA2, EXOSC10, CCT5, CKAP4, LCP1, ZC3HC1, CAPG, PCBP2,
PTRH2, INPPL1, LSM14B, TUBGCP3, USP7, PSMD3, TFB2M, ACTBL2, NECAP2, VARS2, MRPS6, MCM3, FDFT1, HNRNPD, HNRNPDL, MSH2, YARS2, PCMT1, KIF2A, GNB1, AP2M1, PPIH, G3BP2, NAP1L1, FLNC,
RPLP2, RPL36, IQGAP1, CCT4, PTCD3, TIA1, WRNIP1, NQO1, RAB35, CLP1, RBM15, DPF2, MPG, SRSF11, SF3B2, AURKA, IPO7, HIP1, ADD3, UBAP2L, TTLL12, SUGT1, PTBP2, KHDRBS1, AIMP1,
TGM2, PAK1, MYBBP1A, S100A10, LDHB, CORO1C, CCDC59, EIF4A1, RING1, PAICS, PPP1CA, SNW1, ATRX, PRMT5, MED1, ARF4, SENP3, SNAPC4, ANP32B, HDAC2, ILF2, DBR1, NCAPD3, MCM7, DNAJB1,
IMPDH2, MRPS16, PSMD13, PHB2, KTI12, SRSF6, CNP, SNRPC, SOX15, YES1, H4C6, TUBB, HSPA1B, RUVBL2, KRT6A, PUF60, MAP4, WBP4, UTP3, SHC1, ZC3H14, KRT16, SIK3, PNN, CCT8,
DIS3L2, PIP4K2A, ELF2, SNRPE, PPP2R1A, NIPBL, TRRAP, DARS1, AHCY, LIG3, CSNK1A1L, CTSD, ATM, RCC1, PSMB5, ALDH1B1, HEXIM2, SMARCAL1, RPS25, PRPF4, NAPA, SRP19, PSMB6, ITGA5, CDK9,
DDX39A, EMG1, YEATS4, MYO6, RPL15, PELO, TRUB1, TSLIG3A, LYPLA2, FUS, ATAD3A, TUBB1, MRPL9, ERGIC3, PHGDH, NUDT16, ATP5ME, INTS8, PFKL, VRK1, PES1, HSPA8, SLC1A3, ATIC, UTP18,
COPS6, CDK1, NUP153, SMAD2, VARS1, IGF2BP2, LRRC1, PDCD6, PKP3, CCT3, COPG2, GNL3, PA2G4, RTCB, PDCD5, EXOSC7, RPS29, PRDX2, UCK2, NOC3L, CHD7, NACA, GNB3, NOP9, GTF3C1,
RAC2, RAB7A, POLR2A, TMPO, TUBA1C, LARP4B, PIN1, BCL7C, RANBP2, SCAF4, HNRNPH2, CLTC, SLC25A5, GP1BB, SET, EPS15L1, HP1BP3, TFRC, HPSE, SMU1, DNAJA2, EMD, TRIM28, CLTA, PDHB,
LSM3, GPATCH4, PEG3, EPS15, RPL19, RNH1, RPLP1, RPS5, DHX9, RFC5, NUFIP2, WDR18, YTHDF2, MRPL22, RRP12, MAD1L1, UCHL5, CHMP2A, POP5, ABCF3, ZC3H15, SNAP23, PTGES3, PSMG2, KPNA2,
COBLL1, IPO5, METTL16, HELLS, ESF1, UTP14A, PRPF40A, EIF2D, PSMD1, GRSF1, PRKAG1, MAP2K2, BCAS2, ERCC6L, EHD1, GCC1, TP53, HNRNPF, SMC2, UBC, CNOT12, ACTC1, GULP1, DOCK9, MOGS,
ENO1, ERBIN, RBMX, HAUS7, GTF2B, GCN1, PFKP, HSPE1, NBN, SSR4, PARVB, EIF4G1, SNRPD1, LSM14A, MYH9, DPY30, PSMA5, PCBP1, EPB41L3, TRIO, LRPPRC, HSPA9, CHERP, PSMC1, MDH2,
BAG2, MRPS18C, DDX23, GTF2I, CENPV, RPS9, RBM4, SNAP29, NUP155, MAP2K4, LASP1, DDX18, RPS19, RPS8, GNB1L, DDX42, DDX21, LDLRAP1, THRAP3, HSP90AB1, TOX4, PSMC4, SMARCAD1, H1-2, STRAP,
RPP38, PNO1, PUM3, TPX2, HSPH1, H1-1, MELK, KRT19, DDX46, MYL6, SIN3A, POP1, SSBP1, IPO9, YY1, RTCA, TFPI, ECPAS, RPS6, CHLSN, WDR6, CNN2, BZW2, CDK3, PSMD11,
C1orf116, CAD, NSRP1, PGAM5, CPSF6, RPL13A, SRPRB, GAR1, PRPF8, DCAF7, SMC3, MRPS2, AKAP1, FAU, PBRM1, RPL5, BRD2, BUB1B, TRMT61A, GTF2E1, POLE, NCOR1, EIF6, RANGAP1, MTFMT,
EIF4A3, PFKM, RBM42, HNRNPA3, HNRNPH1, PI4KA, EXOC3, PUS1, DYNC1LI1, ATR, TRIP12, H1-4, KCNAB1, EXOC5, MRPS7, RBM45, LSM12, EXOC4, SPART, GAPDH, H2AZ2, TRIM56, DRG1, EXOC2, SCAP,
ILK, VCP, MPP2, MRE11, SQSTM1, EIF2S1, WWOX, ITGB1, RPL27A, GALE, DAP3, CKAP5, TOP1, NDUFS3, MSI2, TMEM109, NUP37, MAPRE1, NOP16, THAP1, PRDX1, LONP1, EIF5B, MTHFD1L, GALK1,
SEPTIN7, SSUH2, AIMP2, HMGB1, POLR1A, NFATC2IP, SF3A1, LUC7L2, SEPTIN9, GRB7, RSL1D1, A1CF, TAF15, FANCD2, CPSF3, SLC25A1, EIF3B, ACTR3, RBM22, TAGLN2, NFKB2, CHCHD1, ARCN1, SNRPB, CTSH,
RBBP5, CPSF2, BYSL, H1-3, HNRNPAB, EIF4G2, HKDC1, FYTTD1, ELAVL1, RXRB, RAB11B, RCC2, MAP7, DHX8, DSP, DDOST, CPNE3, SPEN, PSMC5, RAP2B, PRPS2, CSNK2B, ARAP1, MTA3, MAGED2,
EIF4E, KIDINS220, MRPL11, MRPS9, GATAD2B, PRPF3, MYH10, DNAJC7, PSPC1, RPL23A, GMPS, CCT7, H2BC12L, EIF3G, ARF5, PGD, UBE2N, RPS4Y2, PAFAH1B2, NCAPD2, CFAP410, RPS24, MRPS31, H1-0, TUBB4B,
FUBP1

Gene list: CPSF7
cleavage and polyadenylation specific factor 7, 59kDa.  (NCBI Entrez Gene Database, 79869)
Link: http://www.ncbi.nlm.nih.gov/gene/79869
